CSRP2 (Homo sapiens): relations recorded in curated interaction databases

CSRP2 interacts with AAR2 (BioGRID) [PMID 28515276]; ACE2 (BioGRID) [PMID 36057605]; AGPS (BioGRID) [PMID 22939629]; AIMP2 (BioGRID) [PMID 35546148]; ARC (IntAct/BioGRID) [PMID 32296183]; ARHGAP11B (IntAct/BioGRID) [PMID 32203420]; BAP1 (BioGRID) [PMID 35446349]; BCAR1 (IntAct) [PMID 28007913]; BIRC3 (BioGRID) [PMID 30948266]; BMI1 (BioGRID) [PMID 24457600]; BSG (BioGRID) [PMID 34709727]; BTRC (BioGRID) [PMID 37689310]; CCNF (BioGRID) [PMID 36114006]; CD81 (IntAct) [PMID 32900848]; CEP164 (IntAct/BioGRID) [PMID 26638075]; CFTR (IntAct) [PMID 29924966, 36012204]; COG6 (IntAct/BioGRID) [PMID 32296183]; COP1 (BioGRID) [PMID 37689310]; CUL3 (BioGRID) [PMID 35563538]; DDRGK1 (BioGRID) [PMID 32807901]; E2F4 (BioGRID) [PMID 35253629]; EEF1A1 (HPRD) [PMID 11672422]; EFTUD2 (BioGRID) [PMID 28515276]; EWSR1 (BioGRID) [PMID 24999758]; FBXW5 (BioGRID) [PMID 37689310].
CSRP2 interacts with FBXW7 (BioGRID) [PMID 33658012]; GABARAPL1 (IntAct) [PMID 20562859]; HSPA1A (BioGRID) [PMID 32687490]; HSPA1B (BioGRID) [PMID 32687490]; HSPA7 (BioGRID) [PMID 32687490]; JUN (IntAct) [PMID 25609649]; KAT14 (BioGRID/HPRD) [PMID 10924333]; KBTBD4 (BioGRID) [PMID 33417871]; LRRK2 (IntAct) [PMID 31046837]; LUZP4 (BioGRID) [PMID 25662211]; MCM2 (BioGRID) [PMID 25963833]; MDC1 (BioGRID) [PMID 22990118]; MYC (BioGRID) [PMID 35013218]; MYCN (BioGRID) [PMID 35013218]; NEDD4L (BioGRID) [PMID 32811647]; NR3C1 (BioGRID) [PMID 31182584]; OTUB1 (IntAct/BioGRID) [PMID 26752685]; PARP1 (BioGRID) [PMID 35013556]; PIAS1 (BIND/BioGRID/HPRD) [PMID 11672422]; PIH1D1 (BioGRID) [PMID 28515276]; PLEKHA4 (BioGRID) [PMID 31091453]; PRKN (BioGRID) [PMID 35256949]; RNF2 (BioGRID) [PMID 24457600]; RPN2 (BioGRID) [PMID 36168628]; SMU1 (BioGRID) [PMID 37689310].
CSRP2 interacts with STAU1 (BioGRID) [PMID 36232890]; STK4 (IntAct) [PMID 23386615]; TES (BioGRID) [PMID 28378594]; TOLLIP (BioGRID) [PMID 33545068]; TRIM14 (BioGRID) [PMID 29053956]; TRIM23 (IntAct/BioGRID) [PMID 32296183]; TRIM27 (IntAct/BioGRID) [PMID 25416956]; TRIM67 (BioGRID) [PMID 36215168]; UBQLN2 (BioGRID) [PMID 33277362]; UFL1 (BioGRID) [PMID 32807901]; VIRMA (BioGRID) [PMID 29507755]; VMP1 (IntAct/BioGRID) [PMID 30833792]; WDR53 (BioGRID) [PMID 37689310].